Phenotype: spindle pole pulling force variant
Species: Caenorhabditis elegans
Database: WormBase phenotype annotations
Description: Pulling forces on the astral microtubules at the spindle poles vary from that observed for control spindles.
Identifier: WBPhenotype:0001959
Parent terms: is a spindle variant

Genes whose perturbation gives this phenotype (4):
- gpa-16 (Guanine nucleotide-binding protein alpha-16 subunit): (allele) WBPaper00031928
- Y95B8A.21: (allele) WBPaper00031928
- gpr-1 (G-protein regulator 1): (RNAi) WBPaper00025054; (RNAi) WBPaper00005918
- gpr-2 (G-protein regulator 2): (RNAi) WBPaper00025054; (RNAi) WBPaper00005918
